Organism: Homo sapiens
Source: miEAA, GO Annotations indirect mature

microRNAs (137):
hsa-miR-150-5p, hsa-miR-320a-3p, hsa-miR-6882-3p, hsa-miR-6747-3p, hsa-miR-512-3p, hsa-miR-6507-3p, hsa-miR-511-3p, hsa-miR-744-3p, hsa-miR-8485, hsa-miR-577, hsa-miR-520g-3p, hsa-miR-6744-3p, hsa-miR-22-3p, hsa-miR-1266-3p, hsa-miR-466, hsa-miR-7853-5p, hsa-miR-483-3p, hsa-miR-520h, hsa-miR-335-5p, hsa-miR-3666, hsa-miR-4731-5p, hsa-miR-208a-5p, hsa-miR-148b-3p, hsa-miR-603, hsa-miR-4517,
hsa-miR-1277-5p, hsa-miR-302c-3p, hsa-miR-6873-3p, hsa-miR-1-3p, hsa-miR-302d-3p, hsa-miR-190a-3p, hsa-miR-100-5p, hsa-miR-5089-5p, hsa-miR-105-5p, hsa-miR-373-3p, hsa-miR-20a-5p, hsa-let-7c-3p, hsa-miR-431-5p, hsa-miR-619-5p, hsa-miR-526b-5p, hsa-miR-548aj-5p, hsa-miR-556-5p, hsa-miR-519d-3p, hsa-miR-19a-3p, hsa-miR-4276, hsa-miR-4768-5p, hsa-miR-212-5p, hsa-miR-649, hsa-miR-1224-3p, hsa-miR-6790-3p,
hsa-miR-30a-3p, hsa-miR-205-3p, hsa-miR-372-3p, hsa-miR-6514-3p, hsa-miR-3671, hsa-miR-520a-3p, hsa-miR-302e, hsa-miR-130a-3p, hsa-miR-526b-3p, hsa-miR-4495, hsa-miR-504-3p, hsa-miR-20b-5p, hsa-miR-640, hsa-miR-93-5p, hsa-miR-6878-3p, hsa-miR-106b-5p, hsa-miR-6833-3p, hsa-miR-362-3p, hsa-miR-186-3p, hsa-miR-33a-5p, hsa-miR-3652, hsa-miR-6894-3p, hsa-miR-6506-5p, hsa-miR-367-5p, hsa-miR-301a-3p,
hsa-miR-5581-5p, hsa-miR-302a-3p, hsa-miR-218-5p, hsa-miR-486-5p, hsa-miR-4639-5p, hsa-miR-19b-3p, hsa-miR-497-3p, hsa-miR-1304-3p, hsa-miR-520e-3p, hsa-miR-942-5p, hsa-miR-5589-5p, hsa-miR-4297, hsa-miR-561-3p, hsa-miR-106a-5p, hsa-miR-208b-5p, hsa-miR-122-5p, hsa-miR-9-5p, hsa-miR-454-3p, hsa-miR-3941, hsa-miR-301b-3p, hsa-miR-548f-5p, hsa-miR-4423-5p, hsa-miR-302b-3p, hsa-miR-3135b, hsa-miR-4757-5p,
hsa-miR-548g-5p, hsa-miR-607, hsa-miR-4763-5p, hsa-miR-329-3p, hsa-miR-6813-3p, hsa-miR-152-3p, hsa-miR-223-5p, hsa-miR-520c-3p, hsa-miR-6501-5p, hsa-miR-578, hsa-miR-520d-3p, hsa-miR-6821-3p, hsa-miR-335-3p, hsa-miR-548aw, hsa-miR-4480, hsa-miR-5195-5p, hsa-miR-27b-5p, hsa-miR-4672, hsa-miR-34a-5p, hsa-miR-520b-3p, hsa-miR-4295, hsa-miR-6778-3p, hsa-miR-30d-3p, hsa-miR-1264, hsa-miR-4430,
hsa-miR-6821-5p, hsa-miR-130b-3p, hsa-miR-1468-3p, hsa-miR-148a-3p, hsa-miR-30e-3p, hsa-miR-1181, hsa-miR-410-3p, hsa-miR-1229-3p, hsa-miR-512-5p, hsa-miR-5011-5p, hsa-miR-17-5p, hsa-miR-548x-5p

microRNA set: regulation of chemokine (C-X-C motif) ligand 2 production (GO:2000341)
